# catalytic activity, acting on a tRNA

Organism: Sus scrofa
Source: Gene Ontology annotations
Aspect: molecular function
Evidence codes: IEA electronic annotation

Catalytic activity that acts to modify a tRNA.

Genes annotated directly (2):
- LOC100514282 (prolyl-tRNA synthetase associated domain-containing protein 1): enables, IEA
- ANKZF1 (ankyrin repeat and zinc finger peptidyl tRNA hydrolase 1): enables, IEA

Further genes annotated to more specific terms (145):
- A0A5G2QJQ4
- A0A8W4FCC8
- AARS1 (alanyl-tRNA synthetase 1)
- AARS2 (alanyl-tRNA synthetase 2, mitochondrial)
- AARSD1 (alanyl-tRNA synthetase domain containing 1)
- ADAD1 (adenosine deaminase domain containing 1)
- ADAD2 (adenosine deaminase domain containing 2)
- ADAR (adenosine deaminase RNA specific)
- ADARB2 (adenosine deaminase RNA specific B2 (inactive))
- ADAT1 (adenosine deaminase tRNA specific 1)
- ADAT2 (adenosine deaminase tRNA specific 2)
- ALKBH1 (alkB homolog 1, histone H2A dioxygenase)
- ALKBH7 (alkB homolog 7)
- ALKBH8 (alkB homolog 8, tRNA methyltransferase)
- ANG (angiogenin)
- ATE1 (arginyltransferase 1)
- BCDIN3D (BCDIN3 domain containing RNA methyltransferase)
- CALN1 (calneuron 1)
- CARS1 (cysteinyl-tRNA synthetase 1)
- CARS2 (cysteinyl-tRNA synthetase 2, mitochondrial)
- CDK5RAP1 (CDK5 regulatory subunit associated protein 1)
- CDKAL1 (CDK5 regulatory subunit associated protein 1 like 1)
- DALRD3 (DALR anticodon binding domain containing 3)
- DARS1 (aspartyl-tRNA synthetase 1)
- DARS2 (aspartyl-tRNA synthetase 2, mitochondrial)
- DTD1 (D-aminoacyl-tRNA deacylase 1)
- DTD2 (D-aminoacyl-tRNA deacylase 2)
- DTWD1 (DTW domain containing 1)
- DTWD2 (DTW domain containing 2)
- DUS1L (dihydrouridine synthase 1 like)
- DUS2 (dihydrouridine synthase 2)
- DUS3L (dihydrouridine synthase 3 like)
- DUS4L (dihydrouridine synthase 4 like)
- EARS2 (glutamyl-tRNA synthetase 2, mitochondrial)
- ELAC1 (elaC ribonuclease Z 1)
- ELAC2 (elaC ribonuclease Z 2)
- ELP3 (elongator acetyltransferase complex subunit 3)
- EPRS1 (glutamyl-prolyl-tRNA synthetase 1)
- ETF1 (eukaryotic translation termination factor 1)
- FARS2 (phenylalanyl-tRNA synthetase 2, mitochondrial)
- FARSA (phenylalanyl-tRNA synthetase subunit alpha)
- FARSB (phenylalanyl-tRNA synthetase subunit beta)
- FTO (FTO alpha-ketoglutarate dependent dioxygenase)
- FTSJ1 (FtsJ RNA 2'-O-methyltransferase 1)
- GARS1 (glycyl-tRNA synthetase 1)
- GATB (glutamyl-tRNA amidotransferase subunit B)
- GGT5 (gamma-glutamyltransferase 5)
- HARS1 (histidyl-tRNA synthetase 1)
- HARS2 (histidyl-tRNA synthetase 2, mitochondrial)
- IARS1 (isoleucyl-tRNA synthetase 1)
- IARS2 (isoleucyl-tRNA synthetase 2, mitochondrial)
- KARS1 (lysyl-tRNA synthetase 1)
- LARS1 (leucyl-tRNA synthetase 1)
- LARS2 (leucyl-tRNA synthetase 2, mitochondrial)
- LOC110261142 (phenylalanine--tRNA ligase beta subunit-like)
- LRRC47 (leucine rich repeat containing 47)
- MARS1 (methionyl-tRNA synthetase 1)
- MARS2 (methionyl-tRNA synthetase 2, mitochondrial)
- METTL1 (methyltransferase 1, tRNA methylguanosine)
- METTL2A (methyltransferase 2A, tRNA N3-cytidine)
- METTL6 (methyltransferase 6, tRNA N3-cytidine)
- METTL8 (methyltransferase 8, tRNA N3-cytidine)
- MRPL58 (mitochondrial ribosomal protein L58)
- MTFMT (mitochondrial methionyl-tRNA formyltransferase)
- MTO1 (mitochondrial tRNA translation optimization 1)
- NARS1 (asparaginyl-tRNA synthetase 1)
- NARS2 (asparaginyl-tRNA synthetase 2, mitochondrial)
- NAT10 (N-acetyltransferase 10)
- NSUN2 (NOP2/Sun RNA methyltransferase 2)
- NSUN3 (NOP2/Sun RNA methyltransferase 3)
- NSUN6 (NOP2/Sun RNA methyltransferase 6)
- OSGEP (O-sialoglycoprotein endopeptidase)
- OSGEPL1 (O-sialoglycoprotein endopeptidase like 1)
- PARS2 (prolyl-tRNA synthetase 2, mitochondrial)
- POP1 (POP1 homolog, ribonuclease P/MRP subunit)
- POP4 (POP4 homolog, ribonuclease P/MRP subunit)
- POP5 (POP5 homolog, ribonuclease P/MRP subunit)
- POP7 (POP7 homolog, ribonuclease P/MRP subunit)
- PRORP (protein only RNase P catalytic subunit)
- PSTK (phosphoseryl-tRNA kinase)
- PTRH1 (peptidyl-tRNA hydrolase 1 homolog)
- PTRH2 (peptidyl-tRNA hydrolase 2)
- PUS1 (pseudouridine synthase 1)
- PUS10 (pseudouridine synthase 10)
- PUS3 (pseudouridine synthase 3)
- PUS7 (pseudouridine synthase 7)
- PUSL1 (pseudouridine synthase like 1)
- QARS1 (glutaminyl-tRNA synthetase 1)
- QNG1 (Q-nucleotide N-glycosylase 1)
- QRSL1 (glutaminyl-tRNA amidotransferase subunit QRSL1)
- QTGAL (queuosine-tRNA galactosyltransferase)
- QTMAN (queuosine-tRNA mannosyltransferase)
- QTRT1 (queuine tRNA-ribosyltransferase catalytic subunit 1)
- QTRT2 (queuine tRNA-ribosyltransferase accessory subunit 2)
- RARS1 (arginyl-tRNA synthetase 1)
- RARS2 (arginyl-tRNA synthetase 2, mitochondrial)
- RPP21 (ribonuclease P/MRP subunit p21)
- RPP25 (ribonuclease P and MRP subunit p25)
- RPP30 (ribonuclease P/MRP subunit p30)
- RPP38 (ribonuclease P/MRP subunit p38)
- RPUSD1 (RNA pseudouridine synthase domain containing 1)
- RPUSD2 (RNA pseudouridine synthase domain containing 2)
- SARS1 (seryl-tRNA synthetase 1)
- SARS2 (seryl-tRNA synthetase 2, mitochondrial)
- SEPSECS (Sep (O-phosphoserine) tRNA:Sec (selenocysteine) tRNA synthase)
- Sus scrofa (pig) Nuclear RNase P (ENSSSCG00000020439.2)
- Sus scrofa (pig) Nuclear RNase P (ENSSSCG00000021726.3)
- Sus scrofa (pig) Nuclear RNase P (multiple genes)
- TARBP1 (TAR (HIV-1) RNA binding protein 1)
- TARS1 (threonyl-tRNA synthetase 1)
- TARS2 (threonyl-tRNA synthetase 2, mitochondrial)
- TARS3 (threonyl-tRNA synthetase 3)
- THG1L (tRNA-histidine guanylyltransferase 1 like)
- THUMPD3 (THUMP domain containing 3)
- TRDMT1 (tRNA aspartic acid methyltransferase 1)
- TRIT1 (tRNA isopentenyltransferase 1)
- TRMT1 (tRNA methyltransferase 1)
- TRMT10A (tRNA methyltransferase 10A)
- TRMT10B (tRNA methyltransferase 10B)
- TRMT10C (tRNA methyltransferase 10C, mitochondrial RNase P subunit)
- TRMT11 (tRNA methyltransferase 11 homolog)
- TRMT13 (tRNA methyltransferase 13 homolog)
- TRMT1L (tRNA methyltransferase 1 like)
- TRMT2A (tRNA methyltransferase 2 homolog A)
- TRMT2B (tRNA methyltransferase 2 homolog B)
- TRMT44 (tRNA methyltransferase 44 homolog)
- TRMT5 (tRNA methyltransferase 5)
- TRMT61A (tRNA methyltransferase 61A)
- TRMT61B (tRNA methyltransferase 61B)
- TRMT9B (tRNA methyltransferase 9B (putative))
- TRMU (tRNA mitochondrial 2-thiouridylase)
- TRNT1 (tRNA nucleotidyl transferase 1)
- TRPT1 (tRNA phosphotransferase 1)
- TRUB1 (TruB pseudouridine synthase family member 1)
- TRUB2 (TruB pseudouridine synthase family member 2)
- TSEN2 (tRNA splicing endonuclease subunit 2)
- TSEN34 (tRNA splicing endonuclease subunit 34)
- TYW3 (tRNA-yW synthesizing protein 3 homolog)
- TYW5 (tRNA-yW synthesizing protein 5)
- VARS1 (valyl-tRNA synthetase 1)
- VARS2 (valyl-tRNA synthetase 2, mitochondrial)
- WARS1 (tryptophanyl-tRNA synthetase 1)
- WARS2 (tryptophanyl tRNA synthetase 2, mitochondrial)
- YARS1 (tyrosyl-tRNA synthetase 1)
- YARS2 (tyrosyl-tRNA synthetase 2)

Identifier: GO:0140101
Parent terms: is a catalytic activity, acting on RNA
Child terms with annotated genes: peptidyltransferase activity (1); tRNA 2'-phosphotransferase activity (1); aminoacyl-tRNA deacylase activity (13); peptidyl-tRNA hydrolase activity (5); arginyl-tRNA--protein transferase activity (1); methionyl-tRNA formyltransferase activity (1); tRNA-specific ribonuclease activity (17); CCA tRNA nucleotidyltransferase activity (1); aminoacyl-tRNA ligase activity (42); tRNA methyltransferase activity (29); tRNA guanylyltransferase activity (1); tRNA-specific adenosine deaminase activity (6); tRNA-guanosine(34) queuine transglycosylase activity (3); tRNA-uridine aminocarboxypropyltransferase activity (2); tRNA-queuosine(34) beta-mannosyltransferase activity (1); tRNA dihydrouridine synthase activity (4); tRNA-2-methylthio-N(6)-dimethylallyladenosine(37) synthase activity (1); tRNA (N(6)-L-threonylcarbamoyladenosine(37)-C(2))-methylthiotransferase activity (1); L-seryl-tRNA(Sec) kinase activity (1); asparaginyl-tRNA synthase (glutamine-hydrolyzing) activity (1); glutaminyl-tRNA synthase (glutamine-hydrolyzing) activity (2); tRNA cytidine N4-acetyltransferase activity (1); tRNA dimethylallyltransferase activity (1); tRNA-5-taurinomethyluridine 2-sulfurtransferase activity (1); tRNA N(6)-L-threonylcarbamoyladenine synthase activity (2); seryl-selenocysteinyl-tRNA kinase activity (1); O-phosphoseryl-tRNA(Sec) selenium transferase activity (1); tRNA-4-demethylwyosine synthase activity (1); tRNA(Phe) (7-(3-amino-3-carboxypropyl)wyosine37-C2)-hydroxylase activity (1); tRNA pseudouridine synthase activity (9); tRNA uridine(34) acetyltransferase activity (1); tRNA-queuosine(34) galactosyltransferase activity (1); CCACCA tRNA nucleotidyltransferase activity (1); tRNA 5-taurinomethyluridine synthase activity (1); 2-oxoglutarate-dependent tRNA 5-methylcytidine formyltransferase activity (1); tRNA demethylase activity (3)
